Factor: U2AF1 (U2 small nuclear RNA auxiliary factor 1) (part 4 of 4)
Species: Homo sapiens
Database: GTRD 20.06
Method: at least one ChIP-seq meta-cluster of the factor in the promoter, -1000 to +100 bp from the transcription start site

Bound genes, continued:
RFC1 RFC2 RFC5 RFESD RFFL RFK RFPL2 RFT1 RFWD3 RFX1 RFX2 RFX3 RFX4 RFX5 RFXANK RGL1 RGL2 RGMA RGS12 RGS14 RGS19 RGS2 RGS22 RGS3 RGS5
RGS9 RGS9BP RHBDD1 RHBDD3 RHBDF1 RHBG RHCE RHEB RHEBL1 RHNO1 RHOA RHOBTB1 RHOBTB3 RHOC RHOF RHOG RHOQ RHOT1 RHOT2 RHPN1 RHPN2 RIC1 RIC8A RICTOR RIF1
RILP RILPL2 RIMOC1 RIN1 RIN2 RING1 RINT1 RIOK1 RIOK2 RIOX1 RIPK1 RIPK2 RIPOR1 RIPOR3-AS1 RIT1 RITA1 RLF RLIG1 RLIM RMC1 RMDN1 RMDN2 RMDN3 RMI1 RMI2
RMND1 RMND5A RMND5B RMP24 RMP64 RMRP RN7SK RN7SKP114 RN7SKP117 RN7SKP175 RN7SL1 RN7SL3 RN7SL444P RN7SL503P RN7SL521P RN7SL525P RN7SL535P RN7SL653P RN7SL688P RN7SL832P RNA5S12 RNA5SP146 RNA5SP155 RNA5SP18 RNA5SP21
RNA5SP241 RNA5SP283 RNA5SP34 RNA5SP40 RNA5SP477 RNA5SP528 RNA5SP532 RNA5SP54 RNASE11 RNASE4 RNASEH1 RNASEH1-DT RNASEH2A RNASEH2B RNASEH2C RNASEK RNASEK-C17orf49 RNASET2 RND1 RND2 RNF10 RNF103 RNF103-CHMP3 RNF11 RNF111
RNF113A RNF114 RNF115 RNF122 RNF123 RNF126 RNF130 RNF138 RNF139 RNF139-DT RNF14 RNF141 RNF144A RNF145 RNF146 RNF149 RNF157 RNF157-AS1 RNF166 RNF167 RNF168 RNF169 RNF170 RNF181 RNF182
RNF183 RNF187 RNF19A RNF19B RNF2 RNF213 RNF213-AS1 RNF216 RNF216P1 RNF220 RNF225 RNF227 RNF25 RNF26 RNF31 RNF32 RNF34 RNF38 RNF39 RNF4 RNF40 RNF43 RNF44 RNF5 RNF6
RNF7 RNF8 RNFT1 RNFT1-DT RNFT2 RNH1 RNLS RNPC3 RNPC3-DT RNPEP RNPEPL1 RNPS1 RNU1-124P RNU1-38P RNU1-6P RNU11 RNU2-17P RNU2-2 RNU2-37P RNU2-4P RNU2-63P RNU4-1 RNU4-13P RNU4-15P RNU4-2
RNU4ATAC RNU4ATAC14P RNU5A-1 RNU5A-8P RNU5B-1 RNU5D-1 RNU5E-1 RNU5E-4P RNU5E-6P RNU5F-1 RNU6-1 RNU6-1005P RNU6-1039P RNU6-1088P RNU6-1122P RNU6-1136P RNU6-2 RNU6-223P RNU6-225P RNU6-323P RNU6-431P RNU6-502P RNU6-584P RNU6-636P RNU6-728P
RNU6-8 RNU6-826P RNU6-858P RNU6-859P RNU6-881P RNU6-9 RNU6-92P RNU6-957P RNU6-999P RNU6ATAC RNU7-160P RNU7-27P RNVU1-14 RNVU1-15 RNVU1-19 RNVU1-2 RNVU1-26 RNVU1-27 RNVU1-34 RNVU1-4 RNY1 RNY4P10 RO60 ROBO1 ROBO3
ROCK1 ROCK2 ROGDI ROM1 ROMO1 ROPN1L ROR1 RORA RORA-AS1 RP9P RPA1 RPAIN RPAP1 RPAP2 RPAP3 RPE RPF2 RPGR RPGRIP1 RPGRIP1L RPH3A RPH3AL RPL10 RPL10A RPL11
RPL12 RPL12P3 RPL13 RPL13A RPL13P5 RPL14 RPL15 RPL17 RPL17-C18orf32 RPL18 RPL18A RPL19 RPL21 RPL21P25 RPL21P37 RPL22 RPL22L1 RPL23 RPL23A RPL23AP12 RPL23AP5 RPL23AP70 RPL23AP79 RPL23AP92 RPL24
RPL26 RPL26L1 RPL26L1-AS1 RPL27 RPL27A RPL28 RPL29 RPL3 RPL30 RPL31 RPL31P24 RPL32 RPL32P27 RPL34 RPL34-DT RPL35 RPL35A RPL35AP17 RPL36 RPL36A RPL36A-HNRNPH2 RPL36AL RPL37 RPL37A RPL37A-DT
RPL38 RPL39L RPL4 RPL41 RPL5 RPL6 RPL7 RPL7A RPL7AP12 RPL7L1 RPL8 RPL9 RPLP0 RPLP1 RPLP2 RPN1 RPN2 RPP14 RPP38 RPP38-DT RPP40 RPRD1A RPRD1B RPRD2 RPRM
RPS10 RPS10-NUDT3 RPS10P11 RPS11 RPS12 RPS12P10 RPS13 RPS14 RPS15 RPS15A RPS16 RPS17 RPS17P7 RPS18 RPS19 RPS2 RPS20 RPS21 RPS21-DT RPS23 RPS24 RPS24P17 RPS26 RPS27 RPS27A
RPS27L RPS28 RPS29 RPS3 RPS3A RPS3AP37 RPS4X RPS4XP16 RPS5 RPS6KA1 RPS6KA2 RPS6KA5 RPS6KB1 RPS6KB2 RPS6KC1 RPS7 RPS8 RPS8P3 RPS9 RPSA RPSAP31 RPTOR RPUSD1 RRAGA RRAS2
RRBP1 RREB1 RRM1 RRM2 RRN3 RRP1 RRP15 RRP1B RRP36 RRP7A RRP8 RRP9 RRS1 RRS1-DT RSAD1 RSAD2 RSBN1 RSBN1L RSF1 RSL1D1 RSL24D1 RSPH1 RSPH1-DT RSPH14 RSPH3
RSPH4A RSPRY1 RSRC1 RSRC2 RSRP1 RSU1 RTBDN RTCA RTCB RTEL1 RTEL1-TNFRSF6B RTF1 RTKN RTKN2 RTL10 RTL8A RTN2 RTN4 RTN4IP1 RTN4R RTRAF RUBCN RUFY1 RUFY2 RUFY3
RUFY4 RUNDC3A RUSC1 RUSC1-AS1 RUSC2 RUSF1 RUSF1-DT RUVBL1 RUVBL1-AS1 RUVBL2 RWDD1 RWDD2A RWDD2B RWDD3 RWDD3-DT RXFP4 RXRB RXYLT1 S100A1 S100A10 S100A11 S100A13 S100A16 S100A2 S100A4
S100P S100PBP SAAL1 SAC3D1 SACK1D SACK1G SACM1L SAE1 SAFB SAFB2 SAG SALL1 SAMD10 SAMD11 SAMD14 SAMD15 SAMD3 SAMD4A SAMD4B SAMM50 SAP130 SAP18 SAP25 SAP30BP SAPCD2
SAR1A SAR1B SARAF SARDH SARNP SART1 SART3 SASS6 SAT1 SAT1-DT SAT2 SATB2 SATB2-AS1 SAV1 SAXO1 SAXO2 SAXO3 SAXO5 SAXO6 SAYSD1 SBDS SBDSP1 SBK1 SBNO1 SC5D
SCAANT1 SCAF1 SCAF11 SCAF4 SCAF8 SCAI SCAMP1 SCAMP1-AS1 SCAMP2 SCAMP3 SCAMP4 SCAND1 SCAND3 SCAND3-AS1 SCAP SCARB1 SCARB2 SCARNA13 SCARNA16 SCARNA17 SCARNA2 SCAT1 SCCPDH SCD SCFD1
SCGN SCIRT SCLT1 SCLY SCMH1 SCMH1-DT SCN3B SCN4B SCN5A SCN9A SCNN1A SCNN1B SCNN1D SCNN1G SCO2 SCRIB SCRN3 SCTR-AS1 SCYL1 SCYL3 SDAD1P1 SDC1 SDC2 SDC4 SDCBP
SDCBP2 SDCCAG8 SDE2 SDF2L1 SDF4 SDHA SDHAF1 SDHAF2 SDHAF3 SDHAF4 SDHAP2 SDHAP3 SDHAP4 SDHC SDK1 SDR39U1 SDSL SEC11A SEC11C SEC13 SEC14L1 SEC14L2 SEC14L5 SEC14L6 SEC16A
SEC22A SEC22B SEC22C SEC23A SEC23A-AS1 SEC24A SEC24B SEC24C SEC31A SEC61A1 SEC61A2 SEC61B SEC61G SEC61G-DT SEC62 SEC63 SECISBP2 SECISBP2L SECTM1 SEH1L SEL1L SELENBP1 SELENOF SELENOH SELENOK
SELENOM SELENON SELENOO SELENOOLP SELENOP SELENOS SELENOW SEM1 SEMA3B SEMA3G SEMA4B SEMA4C SEMA4F SEMA4G SEMA6A SEMA6C SENP1 SENP2 SENP3 SENP5 SENP6 SENP8 SEPHS1 SEPTIN1 SEPTIN10
SEPTIN11 SEPTIN2 SEPTIN5 SEPTIN7 SEPTIN7-DT SEPTIN7P13 SEPTIN7P2 SEPTIN8 SEPTIN9 SEPTIN9-DT SERAC1 SERBP1 SERF2 SERINC4 SERINC5 SERP1 SERPINA1 SERPINA11 SERPINA5 SERPINA6 SERPINB1 SERPINB6 SERPINB8 SERPINB9 SERPIND1
SERPINE1 SERPINE2 SERPINF1 SERPINF2 SERPINH1 SERPINI1 SERTAD1 SERTAD2 SERTAD3 SERTAD3-AS1 SESN1 SESN2 SESN3 SESTD1 SET SETD1A SETD2 SETD3 SETD5 SETD6 SETD9 SETDB2 SETMAR SETX SEZ6L2
SF1 SF3A2 SF3A3 SF3B2 SF3B3 SF3B4 SF3B6 SFI1 SFMBT1 SFPQ SFR1 SFSWAP SFT2D1 SFT2D2 SFT2D3 SFXN2 SFXN3 SFXN4 SFXN5 SGF29 SGK1 SGK2 SGK3 SGMS1 SGO1
SGO2 SGPL1 SGTA SGTB SH2B1 SH2B3 SH2D3C SH2D4A SH2D6 SH3BGR SH3BGRL SH3BGRL2 SH3BGRL3 SH3BP1 SH3BP2 SH3BP5L SH3D19 SH3GL1 SH3GLB1 SH3RF2 SH3TC1 SH3YL1 SHANK1 SHANK2 SHARPIN
SHB SHBG SHC1 SHC4 SHCBP1 SHF SHFL SHH SHISA5 SHLD1 SHLD2 SHLD3 SHMT1 SHMT2 SHOC2 SHOX2 SHPK SHPRH SHQ1 SHROOM1 SHTN1 SIAH1 SIAH2 SIDT2 SIGIRR
SIGMAR1 SIK2 SIK3 SIKE1 SIL1 SIN3A SINHCAF SIPA1 SIPA1L1 SIPA1L3 SIRAL2 SIRPA SIRT1 SIRT2 SIRT3 SIRT4 SIRT5 SIRT6 SIVA1 SIX4 SIX5 SKA2 SKA3 SKAP2 SKI
SKIC2 SKIC3 SKIC8 SKIDA1 SKIL SKOR1-AS1 SKP1 SLAIN2 SLBP SLC10A7 SLC11A1 SLC11A2 SLC12A2 SLC12A2-DT SLC12A4 SLC12A5 SLC12A5-AS1 SLC12A9 SLC12A9-AS1 SLC13A3 SLC13A5 SLC16A1 SLC16A13 SLC16A3 SLC16A5
SLC16A6 SLC16A9 SLC17A8 SLC17A9 SLC18B1 SLC19A1 SLC19A2 SLC19A3 SLC1A4 SLC1A5 SLC20A1 SLC20A2 SLC22A11 SLC22A23 SLC22A4 SLC22A5 SLC22A7 SLC23A1 SLC23A2 SLC24A1 SLC25A1 SLC25A10 SLC25A11 SLC25A12 SLC25A13
SLC25A14 SLC25A15 SLC25A16 SLC25A19 SLC25A21 SLC25A22 SLC25A23 SLC25A25 SLC25A26 SLC25A28 SLC25A29 SLC25A3 SLC25A30 SLC25A32 SLC25A35 SLC25A36 SLC25A37 SLC25A38 SLC25A39 SLC25A4 SLC25A40 SLC25A42 SLC25A45 SLC25A5 SLC25A5-AS1
SLC25A51 SLC25A6 SLC26A1 SLC26A11 SLC26A2 SLC26A6 SLC27A1 SLC27A2 SLC27A5 SLC28A1 SLC29A1 SLC29A2 SLC29A3 SLC2A1 SLC2A1-DT SLC2A13 SLC2A2 SLC2A4 SLC2A4RG SLC2A9 SLC30A1 SLC30A10 SLC30A5 SLC30A6 SLC30A6-DT
SLC30A7 SLC31A1 SLC31A2 SLC33A2 SLC34A1 SLC34A3 SLC35A1 SLC35A2 SLC35A3 SLC35A5 SLC35B1 SLC35B2 SLC35B4 SLC35D1 SLC35D2 SLC35E1 SLC35E2B SLC35F2 SLC35F5 SLC35G1 SLC35H1 SLC36A1 SLC37A2 SLC37A3 SLC37A4
SLC38A10 SLC38A12 SLC38A2 SLC38A2-AS1 SLC38A3 SLC38A4-AS1 SLC38A6 SLC38A7 SLC39A1 SLC39A10 SLC39A11 SLC39A13 SLC39A13-AS1 SLC39A14 SLC39A3 SLC39A4 SLC39A5 SLC39A6 SLC39A7 SLC39A8 SLC39A9 SLC3A2 SLC43A1 SLC43A2 SLC43A3
SLC44A1 SLC45A4 SLC46A1 SLC49A3 SLC4A11 SLC4A1AP SLC4A2 SLC4A8 SLC4A8-AS1 SLC52A2 SLC5A11 SLC5A3 SLC5A6 SLC5A9 SLC60A1 SLC60A2-DT SLC61A1 SLC66A1 SLC66A2 SLC66A3 SLC6A12 SLC6A13 SLC6A6 SLC6A8 SLC6A9
SLC71A1 SLC75A1 SLC7A2 SLC7A5P1 SLC7A6 SLC7A6OS SLC7A7 SLC8A2 SLC8B1 SLC9A1 SLC9A3-OT1 SLC9A5 SLC9A6 SLC9A8 SLC9B1 SLC9B2 SLC9D1 SLCO2B1 SLCO4A1 SLCO4A1-AS1 SLF1 SLF2 SLFN5 SLIRP SLIRP-OT1
SLIT1 SLK SLMAP SLU7 SLX4IP SLX9 SMAD1 SMAD2 SMAD3 SMAD5 SMAD6 SMAD7 SMAGP SMAP1 SMAP2 SMARCA2 SMARCA4 SMARCA5 SMARCAL1 SMARCC1 SMARCC2 SMARCD1 SMARCD2 SMARCD3 SMARCE1
SMBD1P SMC2 SMC3 SMC4 SMC5 SMCHD1 SMCO4 SMCR8 SMDT1 SMG1P1 SMG1P3 SMG1P5 SMG6 SMG7 SMG7-AS1 SMG8 SMG9 SMIM1 SMIM10L1 SMIM12 SMIM13 SMIM15 SMIM19 SMIM20 SMIM26
SMIM29 SMIM30 SMIM7 SMLR1 SMOC1 SMOX SMPD1 SMPD2 SMPD4 SMPD4BP SMPDL3B SMTN SMU1 SMURF1 SMURF2 SMYD2 SMYD4 SMYD5 SNAI1 SNAI3-AS1 SNAP23 SNAP29 SNAP47 SNAPC2 SNAPC4
SNAPC5 SNAPIN SND1 SNF8 SNHG1 SNHG10 SNHG11 SNHG12 SNHG15 SNHG16 SNHG17 SNHG19 SNHG20 SNHG25 SNHG26 SNHG29 SNHG3 SNHG31 SNHG32 SNHG33 SNHG4 SNHG5 SNHG7 SNIP1 SNORA10
SNORA13 SNORA14B SNORA16A SNORA17A SNORA17B SNORA21 SNORA24B SNORA26 SNORA33 SNORA3A SNORA44 SNORA50C SNORA51 SNORA57 SNORA61 SNORA63 SNORA64 SNORA70 SNORA71A SNORA71D SNORA73A SNORA74D SNORA78 SNORA84 SNORC
SNORD10 SNORD100 SNORD101 SNORD104 SNORD110 SNORD118 SNORD12 SNORD12B SNORD12C SNORD13 SNORD15A SNORD17 SNORD1C SNORD2 SNORD24 SNORD25 SNORD26 SNORD27 SNORD28 SNORD30 SNORD32A SNORD33 SNORD34 SNORD35A SNORD36A
SNORD36C SNORD37 SNORD3J SNORD42B SNORD43 SNORD45A SNORD45C SNORD46 SNORD48 SNORD49A SNORD50B SNORD51 SNORD52 SNORD54 SNORD55 SNORD56 SNORD57 SNORD58A SNORD58B SNORD59A SNORD60 SNORD72 SNORD73B SNORD86 SNORD93
SNORD96A snoZ196 SNRNP200 SNRNP25 SNRNP27 SNRNP40 SNRNP48 SNRNP70 SNRPA SNRPA1 SNRPA1-DT SNRPB2 SNRPC SNRPD1 SNRPD2 SNRPD3 SNRPF SNRPF-DT SNRPG SNTA1 SNTB2 SNTG1 SNU13 SNX1 SNX10
SNX10-AS1 SNX11 SNX12 SNX13 SNX14 SNX16 SNX17 SNX18 SNX19 SNX2 SNX21 SNX22 SNX24 SNX25 SNX3 SNX30 SNX30-DT SNX31 SNX33 SNX5 SNX6 SNX7 SNX8 SNX9 SOAT1
SOAT2 SOCS1 SOCS2 SOCS2-AS1 SOCS3 SOCS3-DT SOCS4 SOCS5 SOCS6 SOCS7 SOD2 SON SORBS2 SORBS3 SORL1 SORT1 SOS1 SOS2 SOWAHC SOWAHD SOX12 SOX13 SOX18 SOX2-OT SOX30
SOX5 SOX6 SP1 SP100 SP110 SP140L SP2 SP3 SP5 SPA17 SPACA5 SPACA6 SPACA9 SPAG1 SPAG16 SPAG4 SPAG5 SPAG7 SPAG8 SPAST SPATA1 SPATA13 SPATA17 SPATA2 SPATA20
SPATA24 SPATA2L SPATA33 SPATA41 SPATA7 SPATC1L SPATS2 SPATS2L SPC24 SPC25 SPCS1 SPCS2 SPCS3-AS1 SPDL1 SPDYC SPECC1 SPECC1-DT SPECC1L SPECC1L-ADORA2A SPEF1 SPEF2 SPEG SPEN-AS1 SPESP1 SPG11
SPG21 SPHK1 SPHK2 SPICE1 SPIDR SPIN1 SPIN2B SPIN3 SPINT1 SPIRE1 SPIRE2 SPMIP6 SPNS1 SPOCD1 SPOCK1 SPOCK2 SPON2 SPOPL SPOUT1 SPP1 SPPL2A SPPL2B SPPL3 SPR SPRED1
SPRED2 SPRING1 SPRTN SPRY1 SPRY2 SPRY4 SPRYD3 SPRYD4 SPRYD7 SPSB3 SPTAN1 SPTBN1 SPTBN4 SPTBN5 SPTLC1 SPTSSA SPTSSB SPTY2D1 SQSTM1 SRA1 SRARP SRBD1 SRC SRCAP SRCIN1
SRD5A1 SRD5A3 SREBF1 SREBF2 SREK1 SREK1IP1 SRF SRGAP1 SRGAP3 SRI SRM SRP14 SRP14-DT SRP19 SRP54 SRP68 SRP9 SRPK1 SRPK2 SRPRA SRPRB SRR SRRD SRRM1 SRRM2
SRRM2-AS1 SRRM3 SRRM5 SRRT SRSF1 SRSF10 SRSF11 SRSF2 SRSF3 SRSF4 SRSF5 SRSF7 SRSF8 SRSF9 SRXN1 SS18 SS18L1 SS18L2 SSB SSBP1 SSBP2 SSBP3 SSBP4 SSC4D SSH2
SSMEM1 SSNA1 SSR1 SSR4 SSR4P1 SSRP1 SSTR1 SSTR2 SSTR5 SSTR5-AS1 SSU72 SSU72-AS1 SSUH2 ST13 ST20 ST20-MTHFS ST3GAL1 ST3GAL2 ST3GAL3 ST3GAL6 ST6GAL1 ST6GALNAC4 ST6GALNAC6 ST7-AS1 ST7-OT4
ST7L STAG1 STAG1-DT STAG3L3 STAG3L4 STAG3L5P STAM STAM-DT STAM2 STAMBP STAP2 STARD10 STARD13 STARD3 STARD4 STARD4-AS1 STARD5 STARD7 STAT1 STAT3 STAT4-AS1 STAT5A STAT5B STAT6 STAU1
STAU2 STC2 STEAP1 STEAP3 STIM1 STIM1-AS1 STIM2 STIP1 STK10 STK11 STK11IP STK16 STK17A STK17B STK24 STK25 STK26 STK32C STK35 STK36 STK38 STK38L STK4 STK4-DT STK40
STKLD1 STMN1 STMN3 STMP1 STN1 STOM STOML1 STOML2 STOX1 STPG2 STRADA STRADB STRAP STRIP1 STRIP2 STRN STRN3 STRN4 STT3A STT3A-AS1 STT3B STUB1 STUB1-DT STUM STX10
STX16 STX16-NPEPL1 STX18 STX18-AS1 STX1A STX1B STX4 STX6 STX7 STX8 STXBP1 STXBP3 STXBP4 STXBP5 STXBP5-AS1 STXBP6 STYK1 STYXL1 SUB1 SUCLA2 SUCLA2-AS1 SUCLG1 SUCLG2 SUCO SUDS3
SUGCT SUGP1 SUGP2 SUGT1 SUGT1-DT SUGT1P3 SUGT1P4-STRA6LP SUGT1P4-STRA6LP-CCDC180 SULF2 SULT1A1 SULT1A2 SULT6B1 SUMF2 SUMO2 SUMO3 SUN2 SUOX SUPT20H SUPT3H SUPT4H1 SUPT5H SUPT6H SUPT7L SUPV3L1 SURF1
SURF2 SURF4 SUSD1 SUSD2 SUV39H2 SUZ12 SVBP SVIL SVIL-AS1 SVIP SWI5 SWT1 SYAP1 SYBU SYCE2 SYCE3 SYCP2 SYDE2 SYK SYMPK SYN1 SYN3 SYNCRIP SYNE1 SYNE3-AS1
SYNGAP1 SYNGR2 SYNGR3 SYNJ1 SYNJ2 SYNM SYNRG SYP SYPL1 SYPL2 SYS1 SYS1-DBNDD2 SYT12 SYT17 SYT5 SYT7 SYT8 SYTL1 SYVN1 SZRD1 SZT2 TAB1 TAB2 TACC1 TACC2
TACC3 TACO1 TACR1 TADA1 TADA2B TADA3 TAF10 TAF11 TAF13 TAF15 TAF1A TAF1A-AS1 TAF1B TAF1C TAF1D TAF2 TAF4 TAF4B TAF5 TAF5L TAF6 TAF6L TAF8 TAF9 TAFA2
TAFA5 TAGAP-AS1 TAGLN2 TAL1 TALDO1 TAMALIN TAMM41 TANC1 TANGO2 TANGO6 TANK TAOK1 TAOK2 TAOK3 TAP1 TAP2 TAPBPL TAPT1 TAPT1-AS1 TARBP1 TARBP2 TARDBP TARS1 TARS2 TAS1R1
TASOR TASOR2 TAT-AS1 TATDN1 TATDN2 TATDN3 TAX1BP1 TBC1D10B TBC1D12 TBC1D13 TBC1D14 TBC1D15 TBC1D16 TBC1D17 TBC1D19 TBC1D22A TBC1D22B TBC1D24 TBC1D31 TBC1D4 TBC1D5 TBC1D8 TBC1D8-AS1 TBC1D9 TBC1D9B
TBCA TBCB TBCC TBCCD1 TBCD TBCEL TBCK TBK1 TBKBP1 TBL1X TBL1XR1 TBL2 TBL3 TBP TBPL1 TBX1 TBX18 TBX2 TBX3 TBX6 TCAF1 TCAIM TCAM1P TCAP TCEA1
TCEA2 TCEA3 TCEANC TCEANC2 TCERG1 TCF12 TCF19 TCF25 TCF3 TCF4 TCF7 TCF7L1 TCFL5 TCHP TCIRG1 TCOF1 TCP1 TCP11L1 TCTA TCTN1 TCTN2 TCTN3 TDG TDP1 TDP2
TDRD3 TDRD7 TDRKH TDRKH-AS1 TEAD1 TEAD3 TEAD4 TECPR1 TECR TEDC1 TEF TEFM TEKTIP1 TELO2 Telomerase-vert TEN1 TEN1-CDK3 TENT2 TENT4A TENT4B TENT5A TENT5C TENT5C-DT TEPSIN TERF1
TESC TESK1 TESMIN TET1 TET2 TEX10 TEX14 TEX14BP TEX19 TEX2 TEX22 TEX261 TEX9 TF TFAM TFAP4 TFB2M TFCP2 TFDP1 TFDP2 TFEB TFF3 TFG TFIP11 TFIP11-DT
TFPI TFPT TFR2 TFRC TGDS TGFA TGFBI TGFBR2 TGFBR3 TGFBR3L TGFBRAP1 TGIF1 TGIF2 TGIF2-RAB5IF TGILR TGM2 TGOLN2 TGS1 THADA THAP1 THAP11 THAP12 THAP2 THAP3 THAP4
THAP6 THAP7 THAP7-AS1 THAP8 THAP9-AS1 THBS1 THBS3 THBS4 THEM4 THEM6 THG1L THNSL1 THOC1 THOC5 THOC6 THPO THRA THRAP3 THRB THTPA THUMPD1 THUMPD2 THUMPD3 THUMPD3-AS1 TIA1
TIAL1 TICAM1 TICRR TIGD1 TIGD2 TIGD3 TIGD5 TIGD6 TIGD7 TIMCC TIMELESS TIMM10 TIMM10B TIMM13 TIMM17A TIMM17B TIMM21 TIMM22 TIMM23B TIMM29 TIMM44 TIMM50 TIMM9 TIMMDC1 TIMP2
TINAGL1 TINCR TINF2 TIPARP TIPIN TIPRL TIRAP TJAP1 TJP1 TJP3 TK1 TK2 TKFC TKT TLCD1 TLCD2 TLCD3B TLCD4 TLCD4-RWDD3 TLE1 TLE3 TLE5 TLK1 TLK2 TLL2
TLN1 TLN2 TLNRD1 TLR5 TM2D1 TM2D2 TM2D3 TM4SF1 TM4SF19-AS1 TM4SF5 TM7SF2 TM7SF3 TM9SF1 TMA16 TMA7 TMBIM1 TMBIM6 TMC4 TMC6 TMC7 TMC8 TMCC1 TMCC1-DT TMCC2 TMCO1
TMCO4 TMCO6 TMED1 TMED10 TMED2 TMED4 TMED5 TMED6 TMEM100 TMEM101 TMEM102 TMEM105 TMEM106A TMEM106B TMEM106C TMEM109-DT TMEM11 TMEM11-DT TMEM115 TMEM116 TMEM117 TMEM120A TMEM120B TMEM121 TMEM123
TMEM123-DT TMEM126A TMEM126B TMEM127 TMEM128 TMEM129 TMEM131 TMEM131L TMEM132A TMEM134 TMEM135 TMEM138 TMEM144 TMEM147 TMEM147-AS1 TMEM14A TMEM14B TMEM14B-DT TMEM14C TMEM150A TMEM150C TMEM160 TMEM165 TMEM167A TMEM167B
TMEM167B-DT TMEM168 TMEM169 TMEM170A TMEM170B TMEM175 TMEM177 TMEM179B TMEM18 TMEM18-DT TMEM181 TMEM182 TMEM183A TMEM184A TMEM184C TMEM185B TMEM186 TMEM187 TMEM198 TMEM198B TMEM200A TMEM200B TMEM203 TMEM208 TMEM209
TMEM214 TMEM216 TMEM217 TMEM218 TMEM219 TMEM220-AS1 TMEM222 TMEM223 TMEM230 TMEM231 TMEM232 TMEM234 TMEM237 TMEM242 TMEM243 TMEM245 TMEM248 TMEM25 TMEM250 TMEM253 TMEM254 TMEM256 TMEM258 TMEM259 TMEM260
TMEM263 TMEM263-DT TMEM267 TMEM268 TMEM272 TMEM30A-DT TMEM33 TMEM35B TMEM37 TMEM39A TMEM39B TMEM41A TMEM41B TMEM42 TMEM43 TMEM44 TMEM45A TMEM50A TMEM50B TMEM51 TMEM51-AS1 TMEM52 TMEM53 TMEM54 TMEM60
TMEM62 TMEM63A TMEM63B TMEM64 TMEM65 TMEM68 TMEM69 TMEM70 TMEM74B TMEM79 TMEM80 TMEM82 TMEM86B TMEM87A TMEM87B TMEM8B TMEM91 TMEM94 TMEM97 TMEM98 TMEM9B TMF1 TMOD3 TMPO TMPO-AS1
TMPOP2 TMPPE TMPRSS3 TMPRSS9 TMSB4X TMSB4XP4 TMT1B TMTC2 TMTC3 TMTC4 TMUB1 TMUB2 TMX1 TMX2 TMX2-CTNND1 TMX4 TNFAIP1 TNFAIP3 TNFAIP8 TNFRSF10A TNFRSF10A-DT TNFRSF10B TNFRSF10C TNFRSF10D TNFRSF12A
TNFRSF19 TNFRSF1A TNFRSF1B TNFRSF21 TNFRSF6B TNFRSF8 TNFSF12 TNFSF13 TNFSF9 TNIP1 TNIP2 TNKS TNKS2 TNKS2-DT TNNC2 TNNT1 TNPO1 TNPO2 TNPO3 TNRC18 TNRC6A TNRC6B TNRC6C TNS1 TNS2
TNS2-AS1 TNS3 TOB1 TOB1-AS1 TOB2 TOE1 TOLLIP TOM1 TOM1L1 TOMM20L TOMM22 TOMM34 TOMM40 TOMM40L TOMM5 TOMM6 TONSL TOP1 TOP1MT TOP2B TOP3A TOP3B TOP6BL TOR1A TOR1AIP1
TOR1AIP2 TOR1B TOR2A TOR3A TOR4A TOX3 TOX4 TP53 TP53BP2 TP53I13 TP53I3 TP53INP1 TP53INP2 TP53RK TP53TG1 TP53TG5 TP73 TPBG TPCN2 TPD52 TPD52L1 TPD52L2 TPGS1 TPGS2 TPH2
TPI1 TPI1P2 TPK1 TPM1 TPM2 TPM3P9 TPM4 TPMT TPP1 TPP2 TPPP3 TPR TPRA1 TPRN TPST1 TPT1 TPTEP1 TPX2 TRA2A TRA2B TRABD2B TRADD TRAF2 TRAF3 TRAF3IP2
TRAF3IP2-AS1 TRAF4 TRAF6 TRAF7 TRAIP TRAK2 TRAM1 TRAM2 TRAM2-AS1 TRAP1 TRAPPC1 TRAPPC10 TRAPPC12 TRAPPC13 TRAPPC14 TRAPPC2 TRAPPC2B TRAPPC2L TRAPPC3 TRAPPC6A TRAPPC8 TRAPPC9 TRAV8-6 TRCR1 TRDMT1
TRERF1 TREX1 TRGV2 TRGV7 TRIB1 TRIB2 TRIB3 TRIM11 TRIM13 TRIM14 TRIM15 TRIM2 TRIM23 TRIM24 TRIM25 TRIM26 TRIM27 TRIM28 TRIM3 TRIM33 TRIM35 TRIM37 TRIM39 TRIM4 TRIM41
TRIM44 TRIM45 TRIM46 TRIM47 TRIM52 TRIM59 TRIM59-IFT80 TRIM65 TRIM67 TRIM69 TRIM71 TRIM8 TRIM9 TRIP10 TRIP11 TRIP12 TRIP13 TRIP4 TRIQK TRIR TRIT1 TRMO TRMT1 TRMT10A TRMT10C
TRMT112 TRMT13 TRMT1L TRMT2A TRMT44 TRMT5 TRMT6 TRMT61B TRMU TRNAU1AP TRNP1 TRNT1 TRPC4AP TRPM4 TRPM7 TRPT1 TRUB1 TRUB2 TSACC TSC1 TSC2 TSC22D1 TSC22D1-AS1 TSC22D2 TSC22D3
TSC22D4 TSEN15 TSEN2 TSEN34 TSEN54 TSFM TSG101 TSGA10 TSKU TSKU-AS1 TSLIG1 TSLIG2 TSLIG3C TSN TSNARE1 TSNAXIP1 TSPAN10 TSPAN12 TSPAN3 TSPAN31 TSPAN4 TSPAN6 TSPEAR-AS1 TSPO TSPOAP1
TSPOAP1-AS1 TSR2 TSR3 TSSC4 TSSK3 TSSK6 TST TSTD2 TSTD3 TTBK1 TTBK2 TTC12 TTC12-DT TTC13 TTC14 TTC14-DT TTC16 TTC17 TTC19 TTC21A TTC21B TTC23 TTC23L TTC23L-AS1 TTC27
TTC28 TTC28-AS1 TTC31 TTC32 TTC33 TTC36 TTC36-AS1 TTC38 TTC39A TTC39B TTC39C TTC39C-AS1 TTC4 TTC41P TTC5 TTC6 TTC7A TTC8 TTC9C TTF2 TTI1 TTI2 TTK TTL TTLL11
TTLL12 TTLL4 TTLL9 TTPAL TTYH1 TTYH3 TUBA1A TUBA1B TUBA1C TUBA3FP TUBA4A TUBAP13 TUBB TUBB2A TUBB3 TUBB4B TUBD1 TUBE1 TUBG2 TUBGCP3 TUBGCP4 TUBGCP5 TUBGCP6 TUFM TUFT1
TULP3 TULP4 TUSC2 TUSC3 TUT1 TUT4 TUT7 TVP23B TVP23C TVP23C-CDRT4 TWF1 TWF2 TWF2-DT TWNK TWSG1-DT TXLNA TXLNG TXN TXN2 TXNDC11 TXNDC12 TXNDC15 TXNDC17 TXNDC5 TXNDC9
TXNIP TXNL1 TXNL4A TXNRD1 TXNRD2 TYK2 TYMP TYMS TYSND1 TYW1B TYW3 TYW5 TZMP1 U2AF1L4 U2AF2 U2SURP U2SURP-AS1 U47924.2 UACA UAP1 UAP1L1 UBA1 UBA2 UBA5 UBA52
UBA6-DT UBAC1 UBAC2 UBAC2-AS1 UBALD1 UBALD2 UBAP1 UBAP2 UBAP2L UBASH3B UBB UBC UBE2A UBE2C UBE2D1 UBE2D2 UBE2D3 UBE2E1 UBE2E3 UBE2F UBE2F-SCLY UBE2G1 UBE2G2 UBE2H UBE2I
UBE2J1 UBE2J2 UBE2K UBE2L6 UBE2M UBE2N UBE2O UBE2Q1 UBE2Q2 UBE2Q2P1 UBE2R2 UBE2S UBE2T UBE2V1 UBE2V1P4 UBE2V2 UBE2W UBE2Z UBE3A UBE3B UBE3C UBE3D UBE4A UBE4B UBFD1
UBIAD1 UBL7 UBL7-DT UBLCP1 UBN1 UBN2 UBOX5 UBOX5-AS1 UBP1 UBQLN1 UBQLN1-AS1 UBQLN2 UBQLN4 UBR1 UBR3 UBR4 UBR5 UBTD1 UBTF UBXN1 UBXN10 UBXN2A UBXN4 UBXN6 UBXN7
UCHL3 UCHL5 UCKL1 UCN2 UCP2 UEVLD UFC1 UFD1 UFD1-AS1 UFL1 UFM1 UFSP1 UFSP2 UGCG UGDH UGGT2 UGP2 UHMK1 UHRF1 UHRF2 UICLM UIMC1 ULK3 ULK4 UMPS
UNC119 UNC119B UNC13B UNC13D UNC45A UNC50 UNC5B UNC5CL UNC79 UNC80 UNC93B1 UNG UNK UNKL UNKL-AS1 UPB1 UPF1 UPF3A UPK1B UPP1 UPP2 UQCC1 UQCC3 UQCC5 UQCC6
UQCR11 UQCRB-AS1 UQCRC1 UQCRC2 UQCRFS1-DT UQCRH UQCRQ URAHP URB2 URGCP URM1 UROD UROS USB1 USE1 USF1 USF2 USH1G USO1 USP1 USP10 USP11 USP14 USP15 USP16
USP19 USP2 USP2-AS1 USP20 USP21 USP22 USP24 USP25 USP28 USP3 USP30 USP31 USP32 USP33 USP34 USP34-DT USP35 USP36 USP38 USP39 USP4 USP40 USP42 USP43 USP45
USP46 USP46-DT USP47 USP48 USP49 USP5 USP53 USP54 USP6NL USP7 USP7-AS1 USP8 USP9X USPL1 UTP11 UTP14A UTP15 UTP18 UTP20 UTP23 UTP25 UTP3 UTP4 UTP6 UTRN
UTS2B UVSSA UXS1 VAMP1 VAMP2 VAMP3 VAMP4 VAMP5 VAMP7 VAMP8 VANGL1 VAPA VARS1 VARS2 VASN VASP VAT1 VAT1L VAV2 VAV3 VAX2 VCF1 VCF2 VCL VCP
VCPIP1 VCPKMT VDAC1 VDAC2 VDAC3 VEGFA VESTAR VEZF1 VGF VGLL2 VGLL4 VHL VILL VIPAS39 VIRMA VIRMA-DT VKORC1 VLDLR VLDLR-AS1 VMA12 VMA22 VMAC VMP1 VOPP1 VPS13A-AS1
VPS13D VPS16 VPS18 VPS25 VPS26B VPS26C VPS28 VPS29 VPS33A VPS33B VPS33B-DT VPS35 VPS35L VPS36 VPS37A VPS37B VPS37C VPS37D VPS39 VPS41 VPS45 VPS4A VPS4B VPS50 VPS51
VPS52 VPS53 VPS54 VPS72 VPS8 VPS9D1 VRK1 VRK2 VRK3 VRTN VSIG10 VSIG10L VSIR VSNL1 VTA1 VTI1A VTI1B VTN VTRNA1-1 VTRNA1-2 VTRNA1-3 VWA1 VWA3B VWA7 VWA8
VWA8-AS1 VWC2L VWCE WAC WAPL WAPL-DT WARS1 WARS2 WARS2-AS1 WAS WASF1 WASF2 WASH2P WASHC2C WASHC2FP WASHC4 WASL WASL-DT WBP1 WBP2 WBP4 WDCP WDFY1 WDFY3 WDFY3-AS2
WDHD1 WDR1 WDR11 WDR11-DT WDR12 WDR13 WDR18 WDR20 WDR24 WDR25 WDR27 WDR31 WDR33 WDR36 WDR37 WDR38 WDR4 WDR41 WDR43 WDR45 WDR46 WDR47 WDR48 WDR5 WDR53
WDR54 WDR55 WDR59 WDR5B WDR5B-DT WDR6 WDR62 WDR7 WDR70 WDR73 WDR74 WDR75 WDR76 WDR81 WDR82 WDR83 WDR83OS WDR87 WDR89 WDR90 WDR91 WDSUB1 WDTC1 WEE1 WEE2-AS1
WFDC2 WFDC3 WFIKKN1 WFS1 WHAMM WHR1 WHRN WHSC1L2P WIPF2 WIPI1 WIPI2 WIZ WNK4 WNT2B WRAP53 WRN WRNIP1 WSB1 WSB2 WTAP WWC1 WWOX WWP1 WWP2 WWTR1
XAB2 XBP1 XIAP XKR9 XPA XPC XPNPEP3 XPO1 XPO5 XPO6 XPOT XPOTP1 XRCC2 XRCC3 XRCC4 XRCC6 XRN1 XRN2 XRRA1 XTBD1 XXYLT1 XYLB XYLT2 YAE1 YAE1-DT
YAF2 YARS1 YARS2 YBEY YBX1 YBX3 YDJC YES1 YIF1A YIPF1 YIPF2 YIPF3 YIPF4 YIPF6 YIPF7 YJU2 YKT6 YLPM1 YME1L1 YOD1 YPEL1 YPEL2 YPEL5 YRDC YTHDC1
YTHDC2 YTHDF2 YTHDF3 YWHAB YWHAE YWHAQ YWHAZ YY1 YY1AP1 Y_RNA Z93930.2 Z93930.3 Z94721.1 Z97653.1 Z98752.4 Z99572.1 Z99774.1 ZACN ZAR1L ZBBX ZBED11 ZBED3 ZBED3-AS1 ZBED6 ZBED8
ZBED8L ZBTB1 ZBTB10 ZBTB11 ZBTB12 ZBTB14 ZBTB18 ZBTB2 ZBTB20 ZBTB21 ZBTB22 ZBTB25 ZBTB26 ZBTB3 ZBTB33 ZBTB34 ZBTB35 ZBTB37 ZBTB38 ZBTB4 ZBTB41 ZBTB42 ZBTB44 ZBTB44-DT ZBTB45
ZBTB46 ZBTB49 ZBTB5 ZBTB6 ZBTB7B ZBTB9 ZC2HC1A ZC2HC1C ZC3H10 ZC3H11A ZC3H12A ZC3H12C ZC3H12D ZC3H15 ZC3H18 ZC3H3 ZC3H4 ZC3H6 ZC3H7A ZC3H7B ZC3H8 ZC3HAV1 ZCCHC12 ZCCHC17 ZCCHC2
ZCCHC24 ZCCHC4 ZCCHC7 ZCCHC8 ZCCHC9 ZCRB1 ZCWPW1 ZDHHC12 ZDHHC13 ZDHHC14 ZDHHC16 ZDHHC17 ZDHHC2 ZDHHC20 ZDHHC21 ZDHHC24 ZDHHC3 ZDHHC4 ZDHHC5 ZDHHC6 ZDHHC7 ZDHHC8 ZDHHC9 ZEB1 ZEB1-AS1
ZEB2 ZEB2-AS1 ZER1 ZFAND1 ZFAND2A ZFAND2A-DT ZFAND2B ZFAND3 ZFAND3-DT ZFAND5 ZFAND6 ZFAS1 ZFAT ZFC3H1 ZFHX2 ZFHX3 ZFP1 ZFP2 ZFP30 ZFP36 ZFP36L1 ZFP36L2 ZFP37 ZFP41 ZFP62
ZFP69 ZFP69B ZFP90 ZFP91 ZFPL1 ZFPM1 ZFPM2 ZFR ZFTA ZFTRAF1 ZFX ZFX-AS1 ZFYVE1 ZFYVE16 ZFYVE19 ZFYVE21 ZFYVE26 ZFYVE27 ZFYVE28 ZFYVE9 ZGPAT ZGRF1 ZHX1 ZHX1-C8orf76 ZHX2
ZHX3 ZIK1 ZIM2 ZKSCAN1 ZKSCAN2 ZKSCAN2-DT ZKSCAN3 ZKSCAN5 ZKSCAN8 ZMAT1 ZMAT2 ZMAT3 ZMAT5 ZMIZ1 ZMIZ1-AS1 ZMPSTE24 ZMYM2 ZMYM3 ZMYM4 ZMYM5 ZMYND12 ZMYND19 ZMYND8 ZNF10 ZNF101
ZNF106 ZNF114 ZNF121 ZNF134 ZNF136 ZNF14 ZNF140 ZNF142 ZNF143 ZNF143-AS1 ZNF146 ZNF148 ZNF16 ZNF165 ZNF169 ZNF17 ZNF174 ZNF18 ZNF180 ZNF181 ZNF182 ZNF184 ZNF185 ZNF189 ZNF19
ZNF195 ZNF2 ZNF200 ZNF202 ZNF205 ZNF207 ZNF211 ZNF212 ZNF213 ZNF213-AS1 ZNF217 ZNF219 ZNF22-AS1 ZNF222 ZNF224 ZNF225 ZNF225-AS1 ZNF227 ZNF23 ZNF230 ZNF230-DT ZNF234 ZNF236 ZNF248 ZNF25
ZNF25-DT ZNF250 ZNF251 ZNF253 ZNF256 ZNF26 ZNF263 ZNF264 ZNF266 ZNF268 ZNF271P ZNF274 ZNF276 ZNF277 ZNF28 ZNF280A ZNF280B ZNF280D ZNF282 ZNF283 ZNF284 ZNF286A ZNF292 ZNF295-AS1 ZNF3
ZNF304 ZNF317 ZNF318 ZNF319 ZNF32 ZNF321P ZNF322 ZNF324 ZNF324B ZNF326 ZNF329 ZNF333 ZNF337-AS1 ZNF34 ZNF341 ZNF341-AS1 ZNF343 ZNF345 ZNF354A ZNF354B ZNF362 ZNF367 ZNF37A ZNF382 ZNF383
ZNF384 ZNF385A ZNF385C ZNF391 ZNF394 ZNF397 ZNF398 ZNF407 ZNF408 ZNF41 ZNF410 ZNF417 ZNF420 ZNF425 ZNF426 ZNF426-DT ZNF428 ZNF430 ZNF432 ZNF436 ZNF436-AS1 ZNF438 ZNF439 ZNF440 ZNF441
ZNF442 ZNF443 ZNF444 ZNF445 ZNF446 ZNF449 ZNF45 ZNF451 ZNF460 ZNF460-AS1 ZNF461 ZNF473 ZNF48 ZNF484 ZNF486 ZNF487 ZNF488 ZNF490 ZNF491 ZNF493 ZNF496 ZNF500 ZNF501 ZNF503 ZNF503-AS2
ZNF507 ZNF511 ZNF512B ZNF513 ZNF514 ZNF516 ZNF516-AS1 ZNF517 ZNF518A ZNF524 ZNF526 ZNF527 ZNF529 ZNF544 ZNF547 ZNF548 ZNF554 ZNF555 ZNF556 ZNF557 ZNF558 ZNF559 ZNF559-ZNF177 ZNF561 ZNF561-AS1
ZNF562 ZNF563 ZNF564 ZNF565 ZNF566 ZNF566-AS1 ZNF569 ZNF57 ZNF570 ZNF572 ZNF573 ZNF574 ZNF576 ZNF579 ZNF580 ZNF581 ZNF582 ZNF582-DT ZNF583 ZNF584 ZNF585A ZNF585B ZNF587B ZNF592 ZNF593
ZNF596 ZNF598 ZNF599 ZNF600 ZNF605 ZNF606 ZNF606-AS1 ZNF609 ZNF614 ZNF616 ZNF619 ZNF620 ZNF621 ZNF622 ZNF623 ZNF627 ZNF628 ZNF629 ZNF638 ZNF639 ZNF641 ZNF644 ZNF646 ZNF649 ZNF652-AS1
ZNF653 ZNF654 ZNF655 ZNF668 ZNF669 ZNF670 ZNF670-ZNF695 ZNF672 ZNF675 ZNF678 ZNF680 ZNF682 ZNF684 ZNF687 ZNF687-AS1 ZNF689 ZNF691-DT ZNF692 ZNF692-DT ZNF695 ZNF696 ZNF697 ZNF699 ZNF7 ZNF703
ZNF704 ZNF706 ZNF708 ZNF709 ZNF710 ZNF714 ZNF721 ZNF740 ZNF746 ZNF747 ZNF747-DT ZNF749 ZNF75D ZNF76 ZNF761 ZNF764 ZNF765 ZNF766 ZNF767P ZNF768 ZNF77 ZNF770 ZNF771 ZNF773 ZNF774
ZNF775 ZNF775-AS1 ZNF778 ZNF778-DT ZNF780A ZNF780B ZNF783 ZNF786 ZNF787 ZNF789 ZNF79 ZNF790 ZNF791 ZNF8 ZNF8-DT ZNF8-ERVK3-1 ZNF800 ZNF805 ZNF808 ZNF81 ZNF816 ZNF816-ZNF321P ZNF821 ZNF823 ZNF827
ZNF830 ZNF833P ZNF836 ZNF837 ZNF839 ZNF84 ZNF84-DT ZNF843 ZNF850 ZNF850-DT ZNF852 ZNF875 ZNF879 ZNF891 ZNF91 ZNFX1 ZNHIT1 ZNHIT6 ZNRD2 ZNRF1 ZNRF2 ZPR1 ZRANB2 ZRANB2-DT ZRANB3
ZSCAN12 ZSCAN16 ZSCAN16-AS1 ZSCAN2 ZSCAN21 ZSCAN22 ZSCAN23 ZSCAN25 ZSCAN26 ZSCAN29 ZSCAN30 ZSCAN32 ZSCAN5A ZSCAN5A-AS1 ZSCAN9 ZSWIM1 ZSWIM3 ZSWIM4 ZSWIM7 ZSWIM8 ZSWIM9 ZW10 ZWILCH ZYG11B ZYX
ZZEF1 ZZZ3
